Regulator: JMJD1C (jumonji domain containing 1C)
Species: Homo sapiens
Database: RegNetwork

Targets (3):
AR RXRA THRB
